# ionotropic glutamate receptor binding (GO:0035255)

Organism: Mus musculus
Source: miEAA, GO Annotations indirect mature

microRNAs (121):
mmu-let-7b-5p, mmu-miR-106a-5p, mmu-miR-1192, mmu-miR-124-3p, mmu-miR-129-5p, mmu-miR-130a-3p, mmu-miR-130b-3p, mmu-miR-135b-5p, mmu-miR-136-5p, mmu-miR-144-3p, mmu-miR-148a-3p, mmu-miR-148b-3p, mmu-miR-149-5p, mmu-miR-152-3p, mmu-miR-155-5p, mmu-miR-15a-5p, mmu-miR-17-5p, mmu-miR-181a-5p, mmu-miR-185-5p, mmu-miR-18a-5p, mmu-miR-190a-5p, mmu-miR-1968-5p, mmu-miR-19a-3p, mmu-miR-19b-3p, mmu-miR-1b-5p,
mmu-miR-200a-3p, mmu-miR-203-5p, mmu-miR-204-5p, mmu-miR-205-5p, mmu-miR-20a-5p, mmu-miR-214-3p, mmu-miR-216a-5p, mmu-miR-216b-5p, mmu-miR-217-5p, mmu-miR-21a-5p, mmu-miR-223-3p, mmu-miR-23a-5p, mmu-miR-24-3p, mmu-miR-26a-5p, mmu-miR-26b-5p, mmu-miR-297a-5p, mmu-miR-297b-3p, mmu-miR-301a-3p, mmu-miR-301b-3p, mmu-miR-3071-5p, mmu-miR-30e-5p, mmu-miR-324-3p, mmu-miR-329-3p, mmu-miR-335-3p, mmu-miR-339-5p,
mmu-miR-340-5p, mmu-miR-343, mmu-miR-344-3p, mmu-miR-344d-3p, mmu-miR-344e-3p, mmu-miR-345-3p, mmu-miR-3473a, mmu-miR-34a-5p, mmu-miR-34b-5p, mmu-miR-34c-5p, mmu-miR-362-3p, mmu-miR-362-5p, mmu-miR-365-3p, mmu-miR-369-3p, mmu-miR-374b-5p, mmu-miR-3961, mmu-miR-410-3p, mmu-miR-425-5p, mmu-miR-434-3p, mmu-miR-449a-5p, mmu-miR-449b, mmu-miR-449c-5p, mmu-miR-451a, mmu-miR-466a-3p, mmu-miR-466b-3p,
mmu-miR-466c-3p, mmu-miR-466d-3p, mmu-miR-466d-5p, mmu-miR-466e-3p, mmu-miR-466f-3p, mmu-miR-466f-5p, mmu-miR-466h-5p, mmu-miR-466i-3p, mmu-miR-466i-5p, mmu-miR-466j, mmu-miR-466k, mmu-miR-466l-5p, mmu-miR-466m-3p, mmu-miR-466m-5p, mmu-miR-466o-3p, mmu-miR-466p-3p, mmu-miR-466q, mmu-miR-467f, mmu-miR-467g, mmu-miR-486a-5p, mmu-miR-494-3p, mmu-miR-495-3p, mmu-miR-499-5p, mmu-miR-5098, mmu-miR-5101,
mmu-miR-541-5p, mmu-miR-568, mmu-miR-590-3p, mmu-miR-669b-5p, mmu-miR-669c-3p, mmu-miR-669f-3p, mmu-miR-669m-5p, mmu-miR-680, mmu-miR-687, mmu-miR-690, mmu-miR-696, mmu-miR-703, mmu-miR-709, mmu-miR-721, mmu-miR-743a-3p, mmu-miR-743b-3p, mmu-miR-758-3p, mmu-miR-760-5p, mmu-miR-7b-5p, mmu-miR-9-5p, mmu-miR-93-5p
